GO term: regulation of ketone metabolic process
Species: Sus scrofa
Database: Gene Ontology annotations
Description: Any process that modulates the chemical reactions and pathways involving any of a class of organic compounds that contain the carbonyl group, CO, and in which the carbonyl group is bonded only to carbon atoms. The general formula for a ketone is RCOR, where R and R are alkyl or aryl groups.
Identifier: GO:0010565
Parent terms: is a regulation of metabolic process
Regulates: regulates ketone metabolic process
Child terms with annotated genes: regulation of ketone biosynthetic process (15); regulation of fatty acid metabolic process (50); regulation of aldosterone metabolic process (4); regulation of bile acid biosynthetic process (7); regulation of retinoic acid biosynthetic process (1)
Aspect: biological process
Evidence codes: IEA electronic annotation

Genes annotated directly: involved in, IEA (4):
PDK2, PDK4, NCOR2, PPARA

Further genes annotated to more specific terms (70):
- ABCD1 (ATP binding cassette subfamily D member 1)
- ABCD2 (ATP binding cassette subfamily D member 2)
- ACACB (acetyl-CoA carboxylase beta)
- ADCK2 (aarF domain containing kinase 2)
- ANGPTL4 (angiopoietin like 4)
- APOA4 (apolipoprotein A4)
- APOA5 (apolipoprotein A5)
- APOC3 (apolipoprotein C3)
- BCKDK (branched chain keto acid dehydrogenase kinase)
- BGLAP (bone gamma-carboxyglutamate protein)
- BMP2 (bone morphogenetic protein 2)
- BMP6 (bone morphogenetic protein 6)
- BRCA1 (BRCA1 DNA repair associated)
- CD74 (CD74 molecule)
- CES1 (carboxylesterase 1)
- CLCN2 (chloride voltage-gated channel 2)
- COP1 (COP1 E3 ubiquitin ligase)
- CREB1 (cAMP responsive element binding protein 1)
- CYP7A1 (cytochrome P450 family 7 subfamily A member 1)
- DCAF5 (DDB1 and CUL4 associated factor 5)
- DGKQ (diacylglycerol kinase theta)
- EGR1 (early growth response 1)
- ELOVL5 (ELOVL fatty acid elongase 5)
- ERLIN2 (ER lipid raft associated 2)
- F1RTW1
- FANCD2OS (FANCD2 opposite strand)
- FGF19 (fibroblast growth factor 19)
- FGFR4 (fibroblast growth factor receptor 4)
- GGCX (gamma-glutamyl carboxylase)
- GIP (gastric inhibitory polypeptide)
- GPIHBP1 (glycosylphosphatidylinositol anchored high density lipoprotein binding protein 1)
- H6PD (hexose-6-phosphate dehydrogenase/glucose 1-dehydrogenase)
- INS (insulin)
- IRS1 (insulin receptor substrate 1)
- IRS2 (insulin receptor substrate 2)
- KAT2B (lysine acetyltransferase 2B)
- KIF12 (kinesin family member 12)
- KLHL25 (kelch like family member 25)
- LONP2 (lon peptidase 2, peroxisomal)
- LPGAT1 (lysophosphatidylglycerol acyltransferase 1)
- MID1IP1 (MID1 interacting protein 1)
- MLXIPL (MLX interacting protein like)
- MLYCD (malonyl-CoA decarboxylase)
- NCOR1 (nuclear receptor corepressor 1)
- NME1 (NME/NM23 nucleoside diphosphate kinase 1)
- NR1D1 (nuclear receptor subfamily 1 group D member 1)
- PDK1 (pyruvate dehydrogenase kinase 1)
- PDK3 (pyruvate dehydrogenase kinase 3)
- PDPR (pyruvate dehydrogenase phosphatase regulatory subunit)
- PGK1 (phosphoglycerate kinase 1)
- PLA2G3 (phospholipase A2 group III)
- PLAA (phospholipase A2 activating protein)
- PPARD (peroxisome proliferator activated receptor delta)
- PPARG (peroxisome proliferator activated receptor gamma)
- PPTC7 (protein phosphatase targeting COQ7)
- PRL (prolactin)
- PRMT3 (protein arginine methyltransferase 3)
- PROX1 (prospero homeobox 1)
- PTGS2 (prostaglandin-endoperoxide synthase 2)
- SIRT2 (sirtuin 2)
- SIRT4 (sirtuin 4)
- SIRT5 (sirtuin 5)
- SLC22A13 (solute carrier family 22 member 13)
- SLC45A3 (solute carrier family 45 member 3)
- SOX9 (SRY-box transcription factor 9)
- STARD4 (StAR related lipid transfer domain containing 4)
- TWIST1 (twist family bHLH transcription factor 1)
- TYSND1 (trypsin like peroxisomal matrix peptidase 1)
- UBR4 (ubiquitin protein ligase E3 component n-recognin 4)
- WDTC1 (WD and tetratricopeptide repeats 1)
